Organism: Xenopus tropicalis
Source: Alliance of Genome Resources disease annotations
Evidence codes: IEA electronic annotation

Associated genes (49):
- stat2 (signal transducer and activator of transcription 2): implicated via orthology, IEA based on STAT2 (Hsa)
- nudt15 (nudix hydrolase 15): implicated via orthology, IEA based on Nudt15 (Mmu)
- mdm2 (MDM2 proto-oncogene): implicated via orthology, IEA based on MDM2 (Hsa)
- LOC100487054 (cytochrome P450 3A29): implicated via orthology, IEA based on CYP3A5 (Hsa)
- LOC116406461 (UDP-glucuronosyltransferase 1-1-like): implicated via orthology, IEA based on UGT1A1 (Hsa)
- c5ar1 (complement C5a receptor 1): implicated via orthology, IEA based on C5ar1 (Rno)
- cyp3a4.2 (cytochrome P450 family 3 subfamily A member 4, gene 2): implicated via orthology, IEA based on CYP3A5 (Hsa)
- gstt1 (glutathione S-transferase theta 1): implicated via orthology, IEA based on GSTT1 (Hsa)
- LOC116406860 (Fc receptor-like protein 3): implicated via orthology, IEA based on FCGR2A (Hsa), FCGR3A (Hsa)
- mbl2 (mannose binding lectin 2): implicated via orthology, IEA based on MBL2 (Hsa)
- pold1 (polymerase (DNA directed), delta 1, catalytic subunit): implicated via orthology, IEA based on POLD1 (Hsa)
- mhc2-dab (major histocompatibility complex, class II, DA beta): implicated via orthology, IEA based on HLA-DQB1 (Hsa)
- LOC101730710 (glutathione S-transferase P 1): implicated via orthology, IEA based on GSTP1 (Hsa)
- ap3b1 (adaptor related protein complex 3 subunit beta 1): implicated via orthology, IEA based on AP3B1 (Hsa)
- MGC69353 (cytochrome p450 related MGC69353): implicated via orthology, IEA based on CYP2C8 (Hsa)
- LOC100494460 (Fc receptor-like protein 2): implicated via orthology, IEA based on FCGR2A (Hsa)
- ptafr (platelet activating factor receptor): implicated via orthology, IEA based on Ptafr (Rno)
- wdr1 (WD repeat domain 1): implicated via orthology, IEA based on WDR1 (Hsa)
- LOC100490385 (glutathione S-transferase P 1): implicated via orthology, IEA based on GSTP1 (Hsa)
- tert (telomerase reverse transcriptase): implicated via orthology, IEA based on TERT (Hsa)
- XB5960289 (provisional ortholog of Fc receptor like 4): implicated via orthology, IEA based on FCGR2A (Hsa)
- fcgr1 (Fc receptor, IgG, high affinity I): implicated via orthology, IEA based on FCGR2A (Hsa)
- ercc2 (excision repair cross-complementation group 2): implicated via orthology, IEA based on ERCC2 (Hsa)
- cyp3a5 (cytochrome P450 family 3 subfamily A member 5): implicated via orthology, IEA based on CYP3A5 (Hsa)
- fcrlb (Fc receptor like B): implicated via orthology, IEA based on FCGR2A (Hsa)
- stat3.2 (signal transducer and activator of transcription 3, gene 2): implicated via orthology, IEA based on Stat3 (Rno)
- tp53 (tumor protein p53): implicated via orthology, IEA based on TP53 (Hsa)
- cyp3a4 (cytochrome P450 family 3 subfamily A member 4, gene 1): implicated via orthology, IEA based on CYP3A5 (Hsa)
- stat3 (signal transducer and activator of transcription 3 gene 1): implicated via orthology, IEA based on Stat3 (Rno)
- ercc1 (excision repair cross-complementation group 1): implicated via orthology, IEA based on ERCC1 (Hsa)
- LOC116406858 (high affinity immunoglobulin gamma Fc receptor I-like): implicated via orthology, IEA based on FCGR2A (Hsa), FCGR3A (Hsa)
- c5 (complement C5): implicated via orthology, IEA based on C5 (Hsa), C5 (Rno)
- gfi1 (growth factor independent 1 transcription repressor): implicated via orthology, IEA based on GFI1 (Hsa)
- csf3 (colony stimulating factor 3): implicated via orthology, IEA based on CSF3 (Hsa)
- csf3r (colony stimulating factor 3 receptor): implicated via orthology, IEA based on csf3r (Dre)
- srp54 (signal recognition particle 54kDa): implicated via orthology, IEA based on srp54 (Dre)
- LOC100494132 (Fc receptor-like protein 6): implicated via orthology, IEA based on FCGR2A (Hsa)
- ace (angiotensin I converting enzyme): implicated via orthology, IEA based on ACE (Hsa)
- slco1b3 (solute carrier organic anion transporter family member 1B3): implicated via orthology, IEA based on SLCO1B3 (Hsa)
- dpyd (dihydropyrimidine dehydrogenase): implicated via orthology, IEA based on DPYD (Hsa)
- ercc6 (excision repair cross-complementation group 6): implicated via orthology, IEA based on ERCC6 (Hsa)
- tnf (tumor necrosis factor): implicated via orthology, IEA based on TNF (Hsa)
- itpa (inosine triphosphatase): implicated via orthology, IEA based on ITPA (Hsa)
- mki67 (marker of proliferation Ki-67): marker via orthology, IEA based on MKI67 (Hsa)
- fcrla (high affinity immunoglobulin gamma Fc receptor I): implicated via orthology, IEA based on FCGR2A (Hsa)
- LOC100487846 (cytochrome P450 3A8): implicated via orthology, IEA based on CYP3A5 (Hsa)
- sod2 (superoxide dismutase 2): implicated via orthology, IEA based on SOD2 (Hsa)
- abcc2 (ATP binding cassette subfamily C member 2): implicated via orthology, IEA based on ABCC2 (Hsa)
- ugt1a1 (UDP glucuronosyltransferase 1 family, polypeptide A1): implicated via orthology, IEA based on UGT1A1 (Hsa)

Further genes annotated to more specific terms (16):
dbf4b, gata1, prtn3, dbf4, sec61a1, clpb, was, hax1, vps45, usb1, cxcr2, srp68, jagn1, copz1, cxcr4, g6pc3

Disease: neutropenia
A decrease in the number of NEUTROPHILS found in the blood.
Identifier: DOID:1227
Synonyms: DECREASED TOTAL NEUTROPHIL COUNT; neutropenias
Parent terms: is a agranulocytosis
Child terms with annotated genes: severe congenital neutropenia (16); poikiloderma with neutropenia (1); 3-methylglutaconic aciduria type 7 (1); X-linked dyserythropoietic anemia (1); cyclic hematopoiesis (1); WHIM Syndrome (1)
